Organism: Homo sapiens
Source: miEAA, miRPathDB GO Cellular component mature

microRNAs (1):
- hsa-miR-615-3p

microRNA set: meiotic cohesin complex
